microRNA set: apical junction assembly (GO:0043297)
Species: Rattus norvegicus
Database: miEAA, GO Annotations indirect mature

microRNAs (4):
rno-miR-10b-5p, rno-miR-133a-5p, rno-miR-138-5p, rno-miR-141-3p
